# ZNF225 (zinc finger protein 225)

Organism: Homo sapiens
Source: ChIP-Atlas target genes
Method: ChIP-seq peaks within 1 kb of the transcription start site, averaged over public experiments; at most 1,000 genes are listed

Genes ranked by mean peak score (1000):
NPAS4, IQSEC3, XKR7, INSM2, HTR5A, CPLX2, RAB37, CHGB, CELSR3, L1CAM, GLRA1, DTD2, BARHL1, HEMK2, EPHA10, HEATR5A, SCFD1, ABCC6, SNRPB2, GCFC2, STX16, MTRNR2L2, LHFPL5, STAT3, NTSR2,
PTPRS, EPM2A, SNAP25, KDM3A, HECTD1, CDIP1, TMEM106B, H4C11, MBIP, CCNL1, H4C12, DHRS4L2, SLC25A21, SCGN, MAPK8IP2, RBM28, TRIM44, PIGF, CRIPT, CMTR2, PMS2, AIMP2, ZNF337, CCDC92B, MED23,
PSMD3, ANKRD36, MTRNR2L8, GTF3C3, CCDC88A, SLC7A6OS, PRMT7, LRRC59, TIGD1, EIF4E2, PLEKHM3, UNC80, HDAC4, NUF2, NRL, AATF, RAD50, SNRPB, MTX2, GRM1, KATNA1, ZSCAN30, ACSL3, GDAP1L1, CYB5R4,
MIPOL1, SRSF6, MARCHF7, TMEM186, PMM2, PET117, KAT14, CHRNB2, NSFL1C, TCAIM, ITPRID2, CPQ, TSEN15, DHRS4, MFF, HES3, ZC3H6, SMARCAL1, OXA1L, EAPP, LTV1, GOSR2, VWC2L, HDAC2, AGPS,
ATP5F1E, RPL37A, KCNK12, IKZF3, FANCL, E2F6, FBXO33, CPPED1, TANK, POLR3E, PIK3R3, DDX1, CASC3, POLE4, MRPL44, MRPL39, SNX5, MGME1, LUC7L, PEX3, NGDN, NBPF1, ADAT2, SLC35F5, INTS12,
GSTCD, STX18, DCAF11, PEX39, CDC27, MIA2, ZKSCAN8, PRMT5, CTNNB1, MARCHF4, LEMD3, VGF, ANKRD36B, WTAP, SOD2, HM13, RPLP1, GFPT1, ACYP2, DNAJC10, FAM227B, DTWD1, DNAJC6, NUBP1, G2E3,
ENOSF1, CD302, ADGRG6, TMEM230, SAYSD1, MRS2, ALG1, CIMIP6, ATP5MC2, MTMR2, C14orf119, ACIN1, UTP11, SLC39A3, ANKRD36C, TM9SF1, SCRT2, POLR2J3, USP40, TEFM, BRMS1L, LCLAT1, ZFYVE27, RANBP2, HEATR6,
USP14, USPL1, HMGB1, PCNX4, TMEM242, NPPB, UBE2Q1, MTF2, NDUFAF5, ESF1, CCT2, KANSL3, EXD1, CHP1, XRN2, TTLL4, SEC23A, LIMS1, WDR35, RFC1, PPP1CB, EVI5, PNPT1, FRA10AC1, VPS16,
PCED1A, MED31, DCP1B, C17orf100, ABT1, DYNLT2, RBM45, ERMARD, DARS1, AAR2, H1-4, PSMD12, MAT2A, ZNF292, ODC1, ASNSD1, ASDURF, ANKEF1, EIF4A3, COMMD1, CCT4, LDAH, GCA, RPS15A, RMDN2,
NHLRC1, FAM177A1, RPP21, WDR36, SERINC3, RMND5A, SUPT3H, C10orf88, IFNGR1, MORN2, DHX57, DHX40, STMN3, RALGAPA1, EIF2S2, TARS3, RBBP9, TRMT61B, MRPS5, TRDMT1, PSMD7, NAA20, UNC50, EBAG9, COA5,
RANBP3, HSPE1-MOB4, HSPE1, HSPD1, OGDHL, ZCCHC7, RABGGTA, SRP54, NABP1, MRPL19, SPTSSA, PCK2, HEATR3, PGRMC2, NET1, MXD1, MOB4, HDDC2, THUMPD1, GOPC, PYURF, PIGY, NOC3L, HERC3, RPL5,
PHF3, NUDT15, UGGT1, DCP1A, CFL2, MRPL3, ANK1, ZNFX1, SLC35A3, PSMD6, COPS7B, ATP5MC3, CRNKL1, CFAP61, RGPD8, RGPD5, NOL7, MPHOSPH10, MCEE, WASHC4, WASHC2C, MMP24, UFL1, ANKAR, POLR1B,
DHDDS, RPL31, ERCC4, SMIM26, TRIP4, AHI1, XPO5, PSMA6, POLH, TCFL5, LATS1, SPAG16, CERS6, TMEM169, PECR, RSPH3, PSMF1, FTCDNL1, ZSCAN9, EFCAB13, USP30, SRSF7, RPGRIP1L, FTO, COQ9,
COPS8, CIAPIN1, BCL7B, RBKS, ORC2, NHEJ1, BABAM2, PDE1C, STAT1, ZSWIM5, FAM120B, NUCLEOLIN, ITGAV, ACTR8, TINF2, EIF3CL, EIF3C, AIG1, CDK5RAP1, CCDC66, ARL14EP, KIDINS220, PANK2, MMAA, IPO4,
TOMM34, SUPT7L, SLC4A1AP, ARL6IP1, NME1-NME2, NME1, COG7, CHRM4, ATIC, THUMPD2, MNAT1, KIAA1586, CHGA, SLC35B3, NANP, FERMT1, FARSB, DPH6, RNF130, NOAZFP, IRF9, SPOP, TSLIG3B, DPY19L4, CCNC,
SRRM3, MMADHC, ROMO1, PNP, NFS1, EIF1, ZSCAN12, PHF10, RPIA, NEURL2, CTSA, SLC44A1, EIF2D, CRBN, NOB1, GPN1, CCDC121, RARS1, MFAP3, LRP6, FAM114A2, ZNF638, SRSF2, MFSD11, TBC1D13,
GINS1, FOXJ3, MDP1, PSMD14, CSNK2A1, CEP126, ABCF1, STX7, LAMP1, THOC3, PGBD5, NDUFA12, DYNLRB2, CENPC, SRPRB, RDH14, PTRHD1, PTDSS1, MTERF3, MRPS30, MRPL52, CENPO, ZNF23, SLX4IP, NBN,
MRPL40, HIRA, DDX18, TOP1, RBM12, MRPL58, CPNE1, SCAND3, KIZ, MRPS35, WDR48, SCN11A, MOCS3, LONP2, DPM1, ABCC11, TTC32, DNAJC19, ZFR, FASTKD4, RSL1D1, PLS1, ZNG1B, VTA1, NMBR,
FILIP1L, CEP295, ABCA3, SMAD5, GEMIN2, CSE1L, APPBP2, AARS2, POLR3B, PDP2, MAPK8, MAN1A1, WDR89, FAM228B, DR1, CLTC, EXOC6B, CCDC59, SST, SLC36A4, SAR1B, RWDD1, PTP4A2, OLA1, BMS1,
PPIL1, KPNA2, CWC25, ZC3H15, IFT70A, SLC12A5, PMS1, ORMDL1, TUBGCP3, TMX4, TENT4B, MLH1, EPM2AIP1, RGPD6, PDXDC1, LCA5, FAM3C, STAM2, SEC31A, PKIG, LMAN1, DHRS4L1, DBI, C2orf76, SMIM10L1,
PRH1-TAS2R14, SLC71A1, GOT2, DCAF10, CRLS1, SGF29, MKLN1, COCH, CDK5RAP3, WASHC1, TTC8, THBS4, SMPDL3A, RNF146, PTPRN, MTX3, MIS18BP1, AMZ2, SVOP, RPS6, PTPN2, PHF20, PCTP, NAE1, FBXO48,
CEP192, APLF, SIKE1, HAUS4, WDR43, PCMTD2, METTL9, MANBAL, FN1, VRK2, PELI1, CACYBP, AIP, SULT6B1, RNF149, PTPN1, PPT1, HPS5, GTF2H1, CEBPZOS, C17orf75, UNC13B, TSPYL1, GDAP1, DSE,
ASCC3, LAMTOR5, DNAH14, HAPSTR1, ATF2, RHOB, NRSN1, DNAJA2, RRN3, DDX19B, WDR27, STEAP2, PFN2, PDK1, PCNA, H3-3B, GTF2H2C, COPS7A, C6orf120, ACO1, TMX1, RPL23, RBM18, MRRF, H4C15,
H4C14, CNTRL, C5, ATR, CCDC107, RBL1, NUP54, MRPL21, IGHMBP2, IFT57, CWC22, CCDC34, ZNF219, NXT1, ZFP1, TRMT11, MTHFS, MAVS, LRRC37A3, INTS2, CEBPZ, PREPL, NCOA3, KIAA1958, CAMKMT,
HSDL2-AS1, PGBD2, BAZ1A, TMEM131, LOC389831, RPS7, L3HYPDH, JKAMP, DENND6A, ZNF248, STRN3, SDR39U1, PPP1R3E, KDM1A, DNAJC11, CISD1, AP4S1, XKR9, LACTB2, ATG16L1, IFT56, IARS1, BPHL, ZNF280D, ZC3H14,
TACO1, MDM4, YIPF4, TUBD1, TMBIM4, RPS6KB1, GTF2H2C_2, COX18, CNPY3, DTNBP1, CDC16, SSB, PTPN4, RMP64, CEP68, BIRC6, UBE2D3, TMEM260, TBC1D19, GMCL1, CISD2, SECISBP2, RAD54L2, COPS6, ANKRD46,
HSD17B12, GTF3C4, FITM2, DDX31, TTPAL, STXBP6, SF3B5, SEZ6, RAD23B, PPM1D, ORC5, YWHAB, PHOSPHO2, MMUT, HUS1, FOXQ1, CENPQ, CFAP210, C1orf53, RLIG1, ATP6V1C1, HBQ1, GTF3A, FIGNL1, VPS52,
TMA16, RPS18, RPL37, MAP1LC3B, FBXO31, DHODH, TRPC4AP, MTHFD2, MED4, LSM5, BAZ2B, THAP6, PNN, DYNC1I2, ARHGAP5, ZNF451, TBC1D7-LOC100130357, TBC1D7, SEC62, ATP6V1B2, XYLB, TOB2, SLC25A46, RUVBL1, RBBP6,
PHACTR2, MRPL17, GTPBP10, EEFSEC, NMI, FUS, YARS1, IFT70B, S100PBP, PPME1, OAZ3, NT5DC1, MRPL9, GOSR1, C2CD3, UBFD1, RTF2, RSRC1, POLR2D, MTERF1, ESD, EARS2, TMEM41A, PRKRA, PJVK,
IST1, CIAO2B, CES2, CCN2, SRSF10, LOC110384692, DYNLRB1, CRH, C4B_2, C4B, C4A, DTX2, SRSF1, PALB2, DCTN5, CDC73, VPS37A, RAB10, PM20D2, PDHB, PDCD2, OPRM1, CNOT7, TSPAN10, SPNS1,
SARAF, PRKAR1A, PDCD6IP, NPLOC4, GHITM, ZNF84, ZNF391, TOB1, TMEM237, POLR2C, PFN4, ITFG2, ICE2, HINT3, DIABLO, C15orf61, VSNL1, UGP2, TDRKH, NOMO2, DNER, USP42, TASP1, STIP1, NME6,
GOLGA4, CKLF-CMTM1, CKLF, TTC7A, TSN, TP53RK, RNASEH1, NDUFV2, MTR, MCFD2, ETNK1, EFTUD2, DNAAF19, BRWD1, SEZ6L2, ASPHD1, AGK, VDAC2, TASOR, SLC35H1, POGK, PMVK, PIGU, ZSCAN26, NCOA5,
MPHOSPH6, LANCL1, CPS1, YTHDC2, XPC, UBR2, LSM3, GMNN, ZFAND5, VPS25, TEX10, SCAND1, HPCA, HAAO, CCDC43, ZNG1A, ACTL6B, ZNF721, PIGG, NXF1, NAPB, MRPL53, THAP9, STK25, SCN9A,
PSME3, POMP, NOP14, GRK4, EXD2, TVP23B, PCIF1, GTF2H2, FAN1, CHD8, ZNF326, TRAPPC6B, GPCPD1, CYP27A1, TRMT6, TRIAP1, SERPINB1, SDHAF3, SAMHD1, ORC4, NDUFS3, NDUFAB1, MCM8, MBD5, KBTBD4,
GGACT, FUT8, EPS8, EDEM2, CCDC150, C2orf42, ARFGAP3, TUBE1, TMEM87B, SNRPD1, SNRNP48, MET, MAGEF1, FAM229B, ZNF614, TMEM14A, LAPTM4A, HACD3, FAM174A, CFDP1, CDCA7, APOB, TMEM101, SMAD2, NOP9,
DHRS1, CTNNBL1, C5orf15, IDH3B, USP47, TCAF2, H2BC17, H2AC17, FAM133B, NDUFA10, CHEK1, BLOC1S5, STK4, RAB4A, POLR1H, MKS1, TMEM182, MRPS7, SLC67A2, GGA3, DDX19A, DAD1, AMACR, ZGPAT, THADA,
SLC39A10, NAGK, HES6, EFHD1, ARFRP1, ACTR5, ZNF343, RNF6, PKP4, PDRG1, NSMCE3, CCDC148, C6orf89, ZSCAN31, ZNF425, ZNF398, TM9SF4, PUM2, KNOP1, IFNAR1, FAM20B, BTF3, AP5S1, ZNF843, UBOX5,
PRORP, PPP2R3C, PBRM1, MRPL27, KLHL9, GNL3, FASTKD5, EME1, ALKBH3, ALKBH2, TMEM14B, RIOK1, NFE2L1, MEIS1, HNF4G, TSLIG3A, CAGE1, ZSCAN16, ZNF473, VRK3, TIA1, SLC40A1, MAP3K3, KBTBD3, INO80C,
HSD17B4, FUCA2, COMMD8, AASDHPPT, HNRNPH1, EMC2, DSTN, BFSP1, SLC25A51, RMDN1, NBEAL1, G6PC3, RIMOC1, ARHGEF12, UGGT2, MTHFD2L, MARS2, LOC100287896, LIPT2, HSF2, FH, ZNF76, TSC1, TDG, SNF8,
INPP1, GFI1B, EXOC2, DSTYK, COMMD9, TAF3, SRP19, RTRAF, RSRP1, KDM4A, DUT, ZNF778, UTP20, SMG1, FAM234B, ERLEC1, DIMT1, ASB3, YAE1, LACC1, ERCC6L2, CCDC122, ABHD4, SUMF2, SNX17
